Organism: Homo sapiens
Source: DIANA-TarBase v9

Targets supported by CLASH (1):
- RPS7 (ribosomal protein S7)

Targets supported by Chimeric fragments (79):
- ACP1 (acid phosphatase 1)
- AFTPH (aftiphilin)
- AMD1 (adenosylmethionine decarboxylase 1)
- AP1G1 (adaptor related protein complex 1 subunit gamma 1)
- ARIH2 (ariadne RBR E3 ubiquitin protein ligase 2)
- ATP5MF (ATP synthase membrane subunit f)
- BAZ1A (bromodomain adjacent to zinc finger domain 1A)
- BBX (BBX high mobility group box domain containing)
- C18orf32 (chromosome 18 open reading frame 32)
- C5orf24 (chromosome 5 open reading frame 24)
- COL4A1 (collagen type IV alpha 1 chain)
- COMMD6 (COMM domain containing 6)
- CSTB (cystatin B)
- DCAF7 (DDB1 and CUL4 associated factor 7)
- DNAJB9 (DnaJ heat shock protein family (Hsp40) member B9)
- DPAGT1 (dolichyl-phosphate N-acetylglucosaminephosphotransferase 1)
- DPP9 (dipeptidyl peptidase 9)
- ECHDC1 (ethylmalonyl-CoA decarboxylase 1)
- EIF4A2 (eukaryotic translation initiation factor 4A2)
- ENOPH1 (enolase-phosphatase 1)
- FAM171B (family with sequence similarity 171 member B)
- FAR1 (fatty acyl-CoA reductase 1)
- FBXO5 (F-box protein 5)
- FKBP4 (FKBP prolyl isomerase 4)
- FOXA1 (forkhead box A1)
- FYRD1 (FYRN and FYRC domains INO80 complex interactor 1)
- GATA3 (GATA binding protein 3)
- GATA6 (GATA binding protein 6)
- GFPT1 (glutamine--fructose-6-phosphate transaminase 1)
- GPBP1L1 (GC-rich promoter binding protein 1 like 1)
- H2AC20 (H2A clustered histone 20)
- HINT3 (histidine triad nucleotide binding protein 3)
- HNRNPU (heterogeneous nuclear ribonucleoprotein U)
- IFNAR2 (interferon alpha and beta receptor subunit 2)
- IFT20 (intraflagellar transport 20)
- KCTD12 (potassium channel tetramerization domain containing 12)
- KLHL15 (kelch like family member 15)
- LMNB1 (lamin B1)
- MANEA (mannosidase endo-alpha)
- MORF4L1 (mortality factor 4 like 1)
- NDUFS5 (NADH:ubiquinone oxidoreductase subunit S5)
- NEFL (neurofilament light chain)
- NFIB (nuclear factor I B)
- NKTR (natural killer cell triggering receptor)
- PEAK1 (pseudopodium enriched atypical kinase 1)
- PELP1 (proline, glutamate and leucine rich protein 1)
- PHF13 (PHD finger protein 13)
- PLEKHA3 (pleckstrin homology domain containing A3)
- PPP4R2 (protein phosphatase 4 regulatory subunit 2)
- PSMD12 (proteasome 26S subunit, non-ATPase 12)
- RASSF3 (Ras association domain family member 3)
- RCN2 (reticulocalbin 2)
- RCOR1 (REST corepressor 1)
- RHOA (ras homolog family member A)
- RHOBTB3 (Rho related BTB domain containing 3)
- RNASEK (ribonuclease K)
- RPL22L1 (ribosomal protein L22 like 1)
- SELENON (selenoprotein N)
- SLFN11 (schlafen family member 11)
- SRPK2 (SRSF protein kinase 2)
- TAF5L (TATA-box binding protein associated factor 5 like)
- TBC1D25 (TBC1 domain family member 25)
- THAP11 (THAP domain containing 11)
- TMEM179B (transmembrane protein 179B)
- TSLIG2 (tRNA splicing ligase complex subunit 2)
- UBE2Q2 (ubiquitin conjugating enzyme E2 Q2)
- USP12 (ubiquitin specific peptidase 12)
- USP31 (ubiquitin specific peptidase 31)
- VCF1 (VCP nuclear cofactor family member 1)
- WASF2 (WASP family member 2)
- WBP4 (WW domain binding protein 4)
- WLS (Wnt ligand secretion mediator)
- YTHDF2 (YTH N6-methyladenosine RNA binding protein F2)
- ZBTB39 (zinc finger and BTB domain containing 39)
- ZFYVE26 (zinc finger FYVE-type containing 26)
- ZIC2 (Zic family zinc finger 2)
- ZIC5 (Zic family zinc finger 5)
- ZNF367 (zinc finger protein 367)
- ZNF711 (ZFX family zinc finger ZNF711)

Targets supported by Chimeric fragments, HITS-CLIP (4):
- NFAT5 (nuclear factor of activated T cells 5)
- MRPL1 (mitochondrial ribosomal protein L1)
- MED13 (mediator complex subunit 13)
- NUFIP2 (nuclear FMR1 interacting protein 2)

Targets supported by Chimeric fragments, HITS-CLIP, PAR-CLIP (5):
IGF1R, NUCKS1, PRMT2IP, SF3B1, ZFR

Targets supported by Chimeric fragments, PAR-CLIP (26):
AGO2, BSG, CERS2, CNOT1, DDI2, DIAPH1, FOXC1, HSPA4, KPNA2, LDHA, LRRC58, MSL2, NXPH4, PGK1, PPP1CC, PSMD8, RPL8, RSL1D1, SARS1, SLC22A23, TENT2, TKT, TULP4, UBN2, WDR74,
ZFHX4

Targets supported by Chimeric fragments, qCLASH (1):
- MT-CO1 (mitochondrially encoded cytochrome c oxidase I)

Targets supported by HITS-CLIP (207):
PKM, BRD10, HIPK3, INTS3, TAF1, CMTR1, APBB2, NUP155, TAX1BP1, PAFAH1B1, CDKAL1, ARID5B, CCDC77, TTN, SCYL2, RAB2A, PCYT1A, MATR3, KIF21A, LTN1, COPS4, LPIN1, XPO6, FAF1, ELK3,
RBM15, DENND3, NYAP2, ETS1, NCOA7, H3-3B, RAP1A, PIP4P1, TFEB, INVS, TRIB1, HK2, KCTD3, MATCAP1, CKAP5, SCAPER, PRUNE2, FGD1, RPH3A, CHMP1A, PTEN, SEC24B, SOBP, VPS25, CLIP3,
ZNF106, RAB12, GNS, OSGEP, MAP3K9, PRPSAP2, HCN1, ARPP19, CPNE2, B4GALT5, ZBTB44, ABI3BP, TENT4B, DLGAP4, USP33, NOMO3, ENSG00000268790, GLS, ENSG00000288591, PAK2, CDC25B, CRBN, PHF3, TRRAP, H3C8,
TOP2A, QRICH1, GPR173, SLC35A4, BRD1, SMIM7, PPP4R3A, INPP5F, FBXL4, PTPRK, FIS1, MARCKS, FEM1C, CCND1, ICE1, RASA2, COL12A1, LPAR1, PKN2, MED19, NUP153, TBC1D30, USP2, SLC46A3, KIF11,
OGDHL, SAT1, CTRB1, ABHD12, PTPRB, MORC3, MCM4, THBS1, DLGAP1, RUNDC1, PRKDC, MTF2, TRIM66, MAPK6, ASPM, ELOB, SATB2, U2SURP, MTOR, PTPRG, SBNO1, DISP1, TIMP2, RORB, ZYX,
MOXD1, ENSG00000285708, MAPT, ABCA12, DVL3, RALGAPB, TFDP2, PIKFYVE, CHD2, CTRB2, ALS2, MTSS1, RASAL2, CNTNAP2, AKAP5, RBX1, PLPP2, ATP6V1G1, MID1IP1, ZXDA, FUBP3, EML4, ELOVL7, CAMK2N1, HERC2,
ATP2B4, PITX1, DCTN1, GOLPH3, SELENOF, PSMD14, FAT4, FRMD4A, E2F7, XPR1, TNXB, FAM149B1, MSI2, ETV3, STRBP, BAG4, TRIB2, METTL3, ANKHD1, TRIP12, PRDX5, UNC5D, COL1A2, ADGRV1, SYT16,
TM9SF2, ABCA1, NAXD, GFM2, TM2D2, CRIM1, PRRC2A, IKZF5, VAV2, PPIP5K2, RIMS1, LSM14A, MAOB, TDRD5, MLPH, ATPAF1, RWDD2B, FBXO8, AK4, DBF4, NDUFS1, RBM14-RBM4, GSG1L, RTL5, SMAD5,
GNPTAB, LDB3, SCN8A, HNRNPLL, ZNF703, MBD5, MYO5A

Targets supported by HITS-CLIP, PAR-CLIP (100):
- ABL2 (ABL proto-oncogene 2, non-receptor tyrosine kinase)
- ACIN1 (apoptotic chromatin condensation inducer 1)
- ACTB (actin beta)
- AMMECR1L (AMMECR1 like)
- ANKHD1-EIF4EBP3 (ANKHD1-EIF4EBP3 readthrough)
- ANKRD52 (ankyrin repeat domain 52)
- AP2M1 (adaptor related protein complex 2 subunit mu 1)
- ARHGAP23 (Rho GTPase activating protein 23)
- ASH1L (ASH1 like histone lysine methyltransferase)
- ATF7IP (activating transcription factor 7 interacting protein)
- BCL9 (BCL9 transcription coactivator)
- BNIP3L (BCL2 interacting protein 3 like)
- CASK (calcium/calmodulin dependent serine protein kinase)
- CCAR1 (cell division cycle and apoptosis regulator 1)
- CCDC6 (coiled-coil domain containing 6)
- CDCA7L (cell division cycle associated 7 like)
- CELSR2 (cadherin EGF LAG seven-pass G-type receptor 2)
- CLASP2 (cytoplasmic linker associated protein 2)
- CREBBP (CREB binding lysine acetyltransferase)
- CREBRF (CREB3 regulatory factor)
- CTNNB1 (catenin beta 1)
- DCTN4 (dynactin subunit 4)
- DYNC1H1 (dynein cytoplasmic 1 heavy chain 1)
- EEIG1 (estrogen-induced osteoclastogenesis regulator 1)
- EP300 (EP300 lysine acetyltransferase)
- FAM168B (family with sequence similarity 168 member B)
- FASN (fatty acid synthase)
- FAT1 (FAT atypical cadherin 1)
- FMNL2 (formin like 2)
- FNBP1L (formin binding protein 1 like)
- FOXJ3 (forkhead box J3)
- FOXP1 (forkhead box P1)
- GFM1 (G elongation factor mitochondrial 1)
- GMEB2 (glucocorticoid modulatory element binding protein 2)
- GRPEL1 (GrpE like 1, mitochondrial)
- GTPBP4 (GTP binding protein 4)
- H1-0 (H1.0 linker histone)
- HAPSTR1 (HUWE1 associated protein modifying stress responses)
- HEATR6 (HEAT repeat containing 6)
- HIPK2 (homeodomain interacting protein kinase 2)
- HMGA1 (high mobility group AT-hook 1)
- HNRNPF (heterogeneous nuclear ribonucleoprotein F)
- HNRNPH2 (heterogeneous nuclear ribonucleoprotein H2)
- HNRNPM (heterogeneous nuclear ribonucleoprotein M)
- INPP4A (inositol polyphosphate-4-phosphatase type I A)
- JADE2 (jade family PHD finger 2)
- JUN (Jun proto-oncogene, AP-1 transcription factor subunit)
- KIF2A (kinesin family member 2A)
- KMT2A (lysine methyltransferase 2A)
- MAP1B (microtubule associated protein 1B)
- MORF4L2 (mortality factor 4 like 2)
- MRTFB (myocardin related transcription factor B)
- MYOF (myoferlin)
- NCAPD2 (non-SMC condensin I complex subunit D2)
- NCKIPSD (NCK interacting protein with SH3 domain)
- NFE2L2 (NFE2 like bZIP transcription factor 2)
- NOTCH2 (notch receptor 2)
- NPAT (nuclear protein, coactivator of histone transcription)
- NUP188 (nucleoporin 188)
- NXF1 (nuclear RNA export factor 1)
- PAPOLA (poly(A) polymerase alpha)
- PIM2 (Pim-2 proto-oncogene, serine/threonine kinase)
- PRDM2 (PR/SET domain 2)
- PRKCSH (PRKCSH beta subunit of glucosidase II)
- RFX7 (regulatory factor X7)
- RNF10 (ring finger protein 10)
- SHROOM3 (shroom family member 3)
- SIX4 (SIX homeobox 4)
- SLC38A1 (solute carrier family 38 member 1)
- SLC38A2 (solute carrier family 38 member 2)
- SMARCA2 (SWI/SNF related BAF chromatin remodeling complex subunit ATPase 2)
- SMG9 (SMG9 nonsense mediated mRNA decay factor)
- SPATA2 (spermatogenesis associated 2)
- SPOPL (speckle type BTB/POZ protein like)
- SPTBN1 (spectrin beta, non-erythrocytic 1)
- SRRM2 (serine/arginine repetitive matrix 2)
- SRSF10 (serine and arginine rich splicing factor 10)
- SRSF4 (serine and arginine rich splicing factor 4)
- TAB2 (TGF-beta activated kinase 1 (MAP3K7) binding protein 2)
- TBC1D4 (TBC1 domain family member 4)
- TBL1XR1 (TBL1X/Y related 1)
- TLN1 (talin 1)
- TMF1 (TATA element modulatory factor 1)
- TOMM70 (translocase of outer mitochondrial membrane 70)
- TXNL1 (thioredoxin like 1)
- UBQLN1 (ubiquilin 1)
- UGCG (UDP-glucose ceramide glucosyltransferase)
- UVRAG (UV radiation resistance associated)
- VEZF1 (vascular endothelial zinc finger 1)
- WAC (WW domain containing adaptor with coiled-coil)
- WDR7 (WD repeat domain 7)
- WEE1 (WEE1 G2 checkpoint kinase)
- WNK1 (WNK lysine deficient protein kinase 1)
- YEATS2 (YEATS domain containing 2)
- ZC3H15 (zinc finger CCCH-type containing 15)
- ZFPM1 (zinc finger protein, FOG family member 1)
- ZNF462 (zinc finger protein 462)
- ZNF503 (zinc finger protein 503)
- ZNF592 (zinc finger protein 592)
- ZNF777 (zinc finger protein 777)

Targets supported by PAR-CLIP (1630):
SH3BP5L, GPATCH11, CDKN1B, PRCC, PRKCI, PLEKHB2, GEM, FER1L5, ETF1, AOPEP, ZNF629, AMBRA1, RGS3, DMTF1, PLXNC1, CDK16, TNRC6A, KPNA3, TERF2IP, JAG2, CBX4, POLR3A, EEF1A1, STAT1, PARP2,
VSIG4, CLIP1, COA8, ZNF134, CMTM8, IGF2BP2, PCBP2, RC3H1, LOC128125822, ID1, DIDO1, EXOC6B, DYRK2, RNF207, DOT1L, CDK1, SCAMP4, MAST2, SF3A1, PRMT5, TMEM64, BCL2L1, PRKAA1, RMND5A, RAPH1,
RREB1, PNPLA6, SMAP1, CHAF1B, PLCB3, NME4, PYCR1, ATXN2L, SLC25A38, PLCG1, LTBP3, FBXL18, ARMC1, POGK, YY1, KLLN, CYB5R3, BICD2, TPR, CLUH, PAIP2B, STK35, ZNF341, IP6K1, HAX1,
RAB4B, NPW, NFATC3, KDM6B, MFAP1, TCF20, FAM120A, FRS2, TONSL, SCD, DAG1, MDM2, TJP3, MTPAP, DCAF12, GALNS, COX10, KAT6A, GTF2H1, RRM2, VCPIP1, B4GALT1, NSUN2, PPP2R5E, RASGRP1,
ERGIC1, SLTM, ZDHHC20, VPS33B, IPO5, PNMA5, CARM1, INF2, H4C11, ASXL2, RABEP1, ZNF205, SSU72, GBP5, NFATC1, PHRF1, FITM2, ELL, LMTK2, DDX51, IRX4, CAPRIN1, FAM171A1, DCTN5, TAF12,
FOXK1, ZFX, KCNH2, PRPS1, PLEKHD1, TCF3, PRC1, CCDC71L, IL2RG, BMP8B, HVCN1, KBTBD6, PKP3, RBMS1, PSMD4, SACK1H, RIN1, ZCCHC10, ONECUT2, DHRS13, TMPO, MYO1C, MTRNR2L3, KLF8, PDRG1,
CXXC1, TOB2, POLE3, PPP1CB, TBCA, ZKSCAN5, PER1, CDC42EP1, RAI1, CHPF2, WDR82, RBM38, TRIM71, ATF6B, RDX, KMT2D, ZNF623, FLNA, ILK, SMARCD3, SRF, PPARA, GLO1, PAIP2, POLR2A,
GPD2, ZBTB34, H6PD, CHAMP1, NR2C2, EEF1G, DVL1, CDC42SE2, ZNF436, UCK2, CDR2L, SSNA1, ARHGEF11, TLE3, FMR1, ADNP, PFDN2, RESF1, CERS6, EIF1AD, MAGI2, NDUFV2, ABL1, BCL2L12, TTLL4,
TOX2, DDX54, CYP46A1, NUP98, UHMK1, EHD1, IL2, CEP131, NCSTN, ZNF654, SMARCA4, HOOK2, COPS7B, PLAG1, PARP1, CDS1, FNBP4, TLE2, PSMB3, IGF2BP1, TCF12, LANCL2, KIDINS220, B4GALT3, PTPRF,
ZSCAN32, ZGRF1, MARS1, ZNF598, ENSG00000284292, CFDP1, RBM17, MAK16, AKTIP, KIF1B, CAPN2, CSNK1G2, RPS16, MYC, ASCC3, WBP11, ESYT1, DDR1, RBM3, AHRR, CCAR2, XPO1, HIVEP2, ZNF35, SERBP1,
TMEM184B, FMNL3, ITPRIPL2, AUP1, CC2D1B, NAXE, IQSEC2, DDX23, TOGARAM1, NUAK2, AP3M2, EPS8, DENND4C, RFC1, RERE, RNF213, CCNC, UNC5B, KIAA1191, CYP27A1, DDX42, RPS3, LRPPRC, RPRD2, SPEN,
NFIL3, LZTS3, TRMT1, BPNT2, POLE, RACK1, AJM1, BCAR1, AKAP12, TAF1C, UBE2D1, NDRG1, H2BC1, FUBP1, RNPEPL1, PRRC2B, KLF17, PGR, TMEM214, UNKL, ALG2, BABAM1, KXD1, ROBO3, DHX8,
LDLR, PTPRU, LEO1, ARHGAP31, NF1, PTPN14, KDM3B, LPP, SH2D4A, NUSAP1, LUC7L2, SERPINH1, RORA, KATNB1, NUP107, FSCN1, GATA2, CXADR, WDR11, ATP1A1, ZFAND3, ZMIZ1, DAZAP2, NOL10, ZFHX2,
PHLPP2, RAB31, C11orf24, SYNDIG1, C1orf50, UBA1, MXI1, TOX4, ZNF639, AHNAK, ZFHX3, CACNA1F, USP5, SZRD1, CNP, BAHCC1, SSH2, VPS54, CPOX, ZNF652, TSC2, HMGB1, RPS11, FOXN3, HSPA5,
MAP1S, PLEKHG2, ZNF496, ERLIN1, USP11, ZMYND8, ZNF281, ATP2A2, ADA, HNRNPA2B1, POLR1A, EDRF1, CLU, RIOX1, ATXN7L3, MYADM, SYPL2, PTBP1, FGFR1OP2, MCM6, RGP1, KREMEN1, MTNAP1, ERBB2, FNDC3B,
CIB1, POLDIP3, SRCIN1, POLE4, PUS1, SON, CKB, OTUD7B, NTSR1, CDK12, SPEM1, PSME4, KITLG, TIMM50, SLC9A1, PNISR, PRKD3, NUP210, ZC3H7B, RPL35, ITGB4, TFAM, CAMSAP3, EDC4, MFN2,
BLTP2, HK1, UBR7, SLC25A6, THSD4, SERINC1, FAM193A, TPST2, SKA3, SEC23IP, FBXL19, NUP93, PI4KA, THOC5, SETD5, ABCF1, EPOP, TMBIM6, MTRNR2L4, PLEKHG3, ACACA, CNIH1, PLXND1, FAM222B, GAREM2,
CPSF6, PRELID3B, SNX12, CNTN5, CBX6, SACK1G, WSB2, THAP5, POGZ, NCOA3, CDK9, RPS27L, SEC22C, HAUS5, ACSS3, GSPT2, ANKIB1, TBC1D2, CNOT12, SMARCA5, ZBTB7A, ABCG1, FURIN, NOL6, DST,
SLC1A5, NF2, CTNND1, PRDM1, POU2F1, EVPL, UPF1, HACD3, CCNF, CAND1, FAM177A1, DGCR2, ATXN2, DDX6, COLGALT1, SCAMP1, ZHX1, TROAP, FXYD5, IFIT2, AFF1, ZC3H12C, FXR1, MADD, NT5C3B,
NDE1, EARS2, ZRANB1, ZFP91, ACBD5, ERLEC1, CRK, PRPF8, ATP1B1, BAG6, MYBL2, CELF1, REXO1, ZBTB20, GIT1, JOSD1, CCT4, FBXO46, ATP8B1, MYO5B, CYB5R4, FHIP1B, RSBN1, CLDN15, RAVER1,
GSTP1, PCNX4, TMTC3, FOXN2, RASSF5, BRAP, MCTP2, CTCF, MICAL3, UTP4, STEAP3, DNAJA2, CCDC124, YWHAQ, ZSCAN22, TPP2, PRKD2, ACAP2, MLLT1, ADGRB2, PTGES3, CHERP, DLAT, UBR4, ITGB5,
MAFK, RER1, YWHAE, BAG3, ZFAND5, MTDH, HSP90AB1, NPLOC4, CCR7, IPO4, PPP1R11, RANBP2, SND1, RUSC2, HTATIP2, FBXO30, HSPA8, NRBP1, TUBA1C, DR1, NDC80, IARS2, SESN3, GLYR1, PANK2,
TRIM26, PIK3R2, ACLY, ARID3A, ENSG00000260272, SLC3A2, ASAP1, RNF26, CAMSAP2, CNOT2, TMEM164, PARK7, DDX39B, YAP1, LAMTOR2, UBE4A, PHLDB1, EIF3A, ARHGEF7, TUFM, TAPBP, HNRNPC, PCDHGA1, ACBD3, ABCA2,
DUSP8, PES1, APOL6, ITPRIP, SRSF1, DDB1, TIPARP, NHLRC3, TMOD3, NOMO1, C8orf33, HDAC7, ATF6, NKAP, ELP1, RRBP1, NEURL4, IFT22, MCM2, TUBB4B, RAD54B, CAST, SLC2A1, HILPDA, CCDC97,
MS4A4A, PTK2, ZNF706, GNAI2, HYCC1, TSPAN4, PPIB, ARL6IP6, RANBP10, BRCA2, DCP2, NUDT15, ZBTB5, CCT5, FAM107B, CCNDBP1, HDGFL2, SKP1, COL18A1, HSP90AA1, AP3S1, SURF6, C18orf54, NFKB2, FRMD5,
JARID2, DHX40, CAMK4, VTI1B, ARHGAP26, CDAN1, DNMT3A, SORBS3, CLDND1, ATG3, ADGRL1, WDFY3, EIF4G1, ALG11, SBNO2, SLC25A37, SRSF7, FSTL5, TRAF4, PLA2G12A, SSRP1, TAF6, STAU1, CCNT1, MKNK2,
ANKRD11, PSMC2, ZC3H10, FLNB, SMAD1, TRIM62, ERBIN, MAP7, SSC5D, PPP1R12A, MIER3, ATXN1L, IFIT5, MTMR12, EWSR1, TMED2, CACNB3, PTPRS, RBM42, EPAS1, ASTN2, FAM120C, POMP, RNF11, AGO1,
UBB, AGPAT3, HNRNPUL1, CTNNA1, LRRC8A, TBL3, KIF3B, IRF4, SFSWAP, ABCB6, PEA15, UBQLN2, TRIM24, RRM1, KMT2B, AZI2, VTI1A, CENPO, SCAF1, TRAF7, DKK1, TEAD3, SRSF11, TMEM101, PFDN4,
COG8, WDR1, RFNG, MPDU1, CHD4, EHD2, STARD8, NHSL3, TIMP1, FER, KCNQ2, YTHDF3, VASP, LIFR, TUT1, BUB3, MLXIP, MAP3K5, NSUN4, H2AC13, ZNF532, RNF220, SLC20A2, JUP, HGS,
CBX5, TENM3, RAB11FIP2, PITPNM1, AMOTL2, RAF1, RBM22, H3C1, ABI2, EHMT2, SYNE1, SIRT5, NR2F2, DNAJC17, NDUFB4, DHX30, KARS1, RRP8, JOSD2, EIF3B, HIST1H3B, SQSTM1, MRPL3, ZNF292, OSBPL2,
ATP11A, CWC15, PFAS, IL17RA, LRP5, MAP2K1, DPP7, H2BC21, PKN1, POLR1B, DEPDC1, ZNRF1, NBR1, PDP1, HIPK1, CHD9, CUL1, HCFC1, RANBP6, RFC5, NOLC1, REPIN1, DGCR8, DENND2C, KHDRBS1,
SNAPC2, PPP2R1A, GBA2, PLIN3, MRPL48, HYPK, VANGL1, GET1, HNRNPDL, ZNF512B, UBC, EEF2, NR4A2, BAZ2A, BRD2, TET3, USP36, IFITM3, C9orf153, SOX9, ARID1A, PAXX, CREBZF, NSD2, NUDCD3,
EGFR, TIA1, WDR36, RNH1, ATP6AP1, WNK2, ARHGAP29, FBXL20, DENND4B, MFSD12, ESD, ANKRD33B, SDF4, DDX18, PACSIN3, HMGN2, TOPORS, PACSIN2, ATOSB, DAZAP1, KDM2A, PML, STIP1, CDK13, RPS5,
SLC35A2, CASC3, HIST1H3C, SRSF8, BLTP1, GRSF1, RECQL4, TLCD3A, EIF3I, PKN3, HERPUD2, EFTUD2, PURA, SLC7A5, FGFRL1, NFKB1, MINDY3, CLASP1, FHIP2A, AGPAT5, GRB2, H2AC11, SLC4A2, CDK6, BPTF,
INO80D, FBXW7, MNT, SEC24C, SENP6, MAFG, ZBTB4, VEPH1, CDK5RAP2, GAPDH, FGGY, GNA11, ATN1, ANP32B, EIF2AK4, ADD1, VIRMA, SUPT5H, CBR4, ELMO3, VLDLR, CAPN15, TACC2, HCN4, KHSRP,
FSD1L, KIAA1671, WDR37, PTPN4, CIT, SEMA4C, SDC3, ELP3, SHMT2, IRS1, TAF2, H2BC18, ARID1B, PIP4K2A, C1orf115, ESRP1, PLEC, ANO9, GPATCH3, HELB, CCNJ, MAP3K4, TATDN2, FAM76B, CASP2,
CLTC, PNPLA8, ARF3, AGGF1, ACO2, BRIX1, DOC2B, DNM2, LETM1, C14orf119, GP1BB, ZNF207, TMPRSS2, RBM4, ADCY7, SERPINE1, COPA, UBE2O, GALNT3, HNRNPAB, TASOR2, UQCRC2, RAD54L2, GLCCI1, CNOT9,
ZBTB21, TPM3, ATP5F1C, COASY, KAT7, HIRA, ANKRD17, NDUFV1, SLC30A1, ACTN1, CLASRP, NSD1, CMIP, ERC1, NMT1, ZNF227, ERN1, COX11, TRIM28, THRAP3, ZSWIM8, SEMA4D, EIF5B, CYB5D1, GSE1,
LIG3, ORC1, TMEM109, KBTBD8, PNN, KIF21B, PSMD2, KCMF1, SLC52A2, CHST3, INPPL1, L1CAM, PRKAR1A, SLC44A2, DUS3L, TRMT5, UBE2E1, PRDM4, ENSG00000251357, EIF2A, DHCR24, C1orf116, TOP1, HCFC2, SRPK1,
NCOA2, DCLRE1B, MRPL52, TAMALIN, ZNF460, MBTPS1, EIF4A3, ATG9A, ABI1, ILF2, FEM1B, RAB5IF, ABHD5, SLC17A5, TOPBP1, NCKAP1L, TMEM33, OAZ1, HOXA1, MBOAT7, STYX, ADGRG1, KMT2E, TADA2B, NIBAN2,
EIF3G, EPHA2, RNMT, SYT1, TERF2, DYNLL2, AK2, PPIL2, CRAMP1, APH1A, MAP7D2, TCEAL9, CRTAP, GYS1, GAK, ZFP64, HECTD1, KIF5B, PARM1, NOP53, ERP29, GJC1, DTX3L, ARHGEF2, ALKBH5,
GTF3C1, DNAJB12, CDCP1, BSN, NUMA1, SOCS6, CBL, EBF1, B4GALT6, TOP1MT, ABCC1, TXNDC5, MAP2K7, ZWILCH, BRPF1, GCLM, KDM2B, ARL6IP4, SEC16A, SH3PXD2A, DDA1, MCL1, NHSL1, RNF145, PDHX,
SERP1, BBS10, PPFIA4, SMC1A, PIM1, H1-3, HUWE1, CRLF3, TNNT3, TCF25, POLR2F, SMG8, ERRFI1, SEC11A, JDP2, RSBN1L, ICMT, ANAPC1, PCBP4, TMEM123, SLC12A2, PPP1R14B, ATP6V0C, TTBK2, PPP1R9A,
WBP2, TIRAP, ARMH3, ZFP36, COPE, FLNC, MMD, COPZ1, PPRC1, RBM28, PRKACB, PDIA4, TJP1, AKAP17A, CD46, AGAP3, VBP1, PDPK1, MKI67, MED23, NR1D1, TMEM259, SIPA1, PRKAG1, CD48,
STMN1, IRAK1, USP40, GNA13, ZNF445, ALDOC, HIF1AN, TMPRSS7, RPLP0, SEMA4B, TGM2, OXLD1, SIX5, BIRC6, ALDH18A1, PLCXD2, TAF6L, WASL, BAIAP2, OSGIN2, GOLIM4, TNKS, PILRB, GUCD1, CLPB,
SLC16A1, KCNH3, EIF3H, SUN2, UHRF1, CRTC2, GIGYF1, FDFT1, KLF16, SDAD1, SLC4A1AP, SGK3, BDP1, TSR1, OBSCN, MAGOH, CCND2, RHEBL1, HELZ, LASP1, ZDHHC4, XPNPEP1, SUGP2, BROX, TIAM1,
KPNA4, NR3C1, ATP11C, TMEM94, INSR, SHQ1, FADD, SMIM15, TPD52, CAPNS1, MRPL19, NFRKB, MECP2, LMNA, SPINT1, EMG1, MARK4, LCOR, GOLGA3, GTPBP2, ECT2, STX6, ENSG00000282988, ADAM15, PHC2,
RABL6, AP1S3, KDM5A, MED24, DCAF16, ZBTB14, GTF2F1, HIC2, GEN1, ZKSCAN1, TPCN2, TNPO1, CDC5L, MSH5, SULF2, RRAGC, NKD2, NR1D2, RNF157, OAT, RAD18, TRAK1, SF3B2, NOCT, DDX24,
PCNA, NISCH, ALKBH4, PTPN1, IGFBP3, ITGA3, GINS3, SERPINE2, PSMC4, ARHGAP35, ATP5MC1, SALL1, LOC112694756, MRPL10, MED13L, UCHL5, INTS6L, PPAN-P2RY11, MRPL4, PAQR4, ZNF398, CD59, GTF2A1, IQCE, HSPB1,
EEF1A2, USP22, KLHDC3, SERTAD2, AP2B1, ARL2BP, DHDDS, LZTS2, EPN1, STK40, AP1B1, ELMO2, HSPG2, PXN, ARHGAP18, SPTLC2, SAP18, SCARB2, BTRC, MTCL1, OSER1, RLIG1, TBC1D9B, TBCD, BACE1,
RPGRIP1, PCF11, RPA1, GJB3, RPS19BP1, APOBEC3B, TBR1, WDR33, CIC, U2AF2, ZBTB40, XRCC1, CAMTA2, SEC61A1, IMMT, DEF6, EHMT1, HEXB, ZBTB35, EIF2D, ING3, TLE4, JADE1, PDCL, COL5A2,
SLC24A4, MTF1, ATF7, SCRIB, ADRM1, AGAP1, UBE3B, HNRNPK, TTI1, JMJD6, ARIH1, GNPDA2, SRSF2, SLC2A13, BET1L, MT-ND3, CCT3, FOXK2, LINGO1, REV1, MIDEAS, PCYT2, MRPS34, SPRY4, GTF3C2,
SLAIN2, SLC25A23, SNAPC4, NQO2, NSD3, SLC41A1, SEPTIN9, TRAP1, RBM12, WDR89, B3GNT5, PRKAR2A, ZNF121, MAD2L1BP, ARID2, IKZF3, DGKD, OGT, EYA1, TAOK1, ARHGAP32, TMED9, ETS2, ZNF805, ZBTB33,
NUP37, PCSK9, TOMM40, SLX1B, KMT5B, UBTF, POU2AF1, MAPKAPK2, JAK1, AHR, PIK3R6, ARL6IP5, MED20, NAB2, MIDN, FGF18, ZMAT3, SEZ6L2, TMUB2, RBM23, POLR2C, PHLDB2, DSP, CHST6, GPR153,
TNRC6B, MXD1, H2AZ1, ARCN1, CSE1L, CAP1, SHANK3, SH3GL1, ACTG1, KDM5C, NECAP1, PCNX1, CDYL, ARHGAP1, PRKG1, PATL1, TDG, PPP3R1, SPTAN1, HOXA5, CXCL12, SNRPB2, SLC4A11, PSMB2, KIAA2013,
SETDB1, INTS1, ZNF827, ISG20L2, STARD7, AGRN, TCOF1, DDX17, DUSP11, DESI2, CUX1, DSTYK, HELZ2, PIEZO1, GNB1, GPRIN1, NOPCHAP1, QRSL1, INPP5B, RYR1, RAC2, PALLD, JPT1, GORASP2, ARHGEF17,
PIAS1, BRD4, ARK2N, ZBTB38, SH3BP4, RPL37A, MTFR1L, SUPT16H, PSIP1, UBN1, ASB1, NFIC, KLF13, FAM168A, SMG7, PPP1R9B, PNKP, PTPN23, JAG1, UBAP2L, SIN3A, SMG1, AKAP1, RAB8A, WRAP53,
RBMX, DHX37, FAM184A, EIF2B1, NCOA6, SERTAD1, COG1, RICTOR, CNOT3, ING5, ZDHHC8, BORCS8, HIVEP3, RPL23A, RAD21, KIF22, RCBTB1, MAP4, NCOR2, HIVEP1, AIFM2, DCP1A, UBE2H, MYH9, ODF2,
FKBP8, NELFA, CDCA5, OGDH, POLR2H, PLXNB2, PWWP2A, EGR1, MCRS1, NCAPH, TBC1D10A, MDM4, SLC7A1, CSNK2A2, ANGEL1, PDK3, TNRC6C, FBXO41, FANCG, ZNF317, ZCCHC24, MCM5, MACF1, WDR5, ELF1,
ARFGAP1, ANXA2, CDC73, LARP4B, APLP2, MTMR3, CIITA, SLX1A, PISD, OSR2, SP4, MAPRE3, KDM7A, BCL9L, MAPRE1, SLBP, STAT3, MAF1, CACNA1H, APRT, GCC1, GAS7, PRPF19, DAXX, CDH1,
KCTD2, GPI, ZNFX1, FN1, ADARB1, PACS2, RPS6KB2, SMARCB1, PPM1G, TMCO6, ST8SIA4, ATP5F1A, TAF4, RBM27, SRCAP, CNN3, SRRM1, CLOCK, RALY, ST14, IRF2BP2, UBE2Q1, FARP2, XAB2, MAT2A,
COL13A1, XRCC3, PPIG, ADAR, RAP1B, RPTOR, ZNF638, HMGCR, CKS2, SMARCD1, RHOB, PRR14L, TDRKH, NFKBIE, DHX38, POMK, COMMD2, PPP6R1, CDC42EP3, MBP, PRR12, TRAPPC9, B2M, CDKN2AIP, CPD,
TGFBR3, MRFAP1L1, LYST, KPNA1, MTSS2, ADAM9, GARRE1, SPECC1, PJA1, SRSF6, MLLT10, SOX4, CCDC86, FBRS, CCL11, PRRC2C, KIAA1217, MICOS13, CIZ1, MEN1, B4GALNT3, DPH2, FEM1A, EIF3D, OCLN,
TRIOBP, ZNF618, SP1, SLC35F5, CAD, FOSL1, AFDN, METAP2, NGFR, AKT2, EHBP1L1, PUM1, ILF3, BAK1, C11orf96, INPP5K, ARHGAP39, MAZ, HACD2, LRCH3, CDK19, NKD1, SIM2, KRT19, EZR,
BCLAF1, ATG2A, RPS6KA4, DDB2, MAVS, PNPLA2, SLIT1, VAPA, CREB3L2, FBN1, PDZD8, SOX12, SINHCAF, ELFN2, KCTD1, PDE12, DYRK1A, PPFIBP1, GYG1, ARRB1, WDR45B, PFKM, PCBP1, MAP2K4, ITPRID2,
ARFGEF1, ENO1, UQCRC1, CMC2, B4GALNT1

Targets supported by qCLASH (4):
- ENSG00000289517
- QSER1 (glutamine and serine rich 1)
- MAPKAPK5 (MAPK activated protein kinase 5)
- CIRSR (corepressor of RBPJ and splicing regulator)

microRNA: hsa-miR-378c
